# GO0004972 n methyl d aspartate selective glutamate receptor activity

Organism: Mus musculus
Source: miEAA, miRWalk GO mature

microRNAs (12):
mmu-miR-136-5p, mmu-miR-15a-5p, mmu-miR-181a-5p, mmu-miR-19b-3p, mmu-miR-223-3p, mmu-miR-24-3p, mmu-miR-26a-5p, mmu-miR-301b-3p, mmu-miR-34b-5p, mmu-miR-451a, mmu-miR-541-5p, mmu-miR-9-5p
